# regulation of 'de novo' NAD biosynthetic process from L-tryptophan

Organism: Arabidopsis thaliana
Source: Gene Ontology annotations
Aspect: biological process
Evidence codes: IDA direct assay

Any process that modulates the frequency, rate or extent of 'de novo' NAD biosynthetic process from L-tryptophan.

Genes annotated directly (1):
- ACL (acetone-cyanohydrin lyase): involved in, IDA PMID:30055263

Identifier: GO:1905012
Parent terms: is a regulation of amino acid metabolic process; is a regulation of purine nucleotide biosynthetic process; is a regulation of NAD metabolic process
Regulates: regulates 'de novo' NAD+ biosynthetic process from L-tryptophan
